Angina, Unstable
Homo sapiens, DisGeNET, all sources

UMLS: C0002965
Class: Disease or Syndrome

Score 0.3 or more (3):
PAPPA, CXCL8, PLAU

Score below 0.1, mostly text-mined (126):
CRP TNF IL6 ACE IFNG CD14 F3 TLR4 TNNI3 MIR155 AGT CAD CYP2C19 F2 GP1BA HIF1A IL17A IL18 ITGA2B NOS3 PON1 PTX3 REN TIMP1 TNFSF14
TXNIP P2RY12 MIR21 ADM PARP1 AGER AGTR1 AHR APCS ARSA BDNF BRCA1 CD28 CD40LG CHGA CHI3L1 CNR1 CP CPB2 CST3 CCN2 GAST HLCS HSPD1 ICAM1
IFNA1 IFNA13 IGFBP1 IL1A IL1B IL7 IL10 ITGA2 ITGB3 ITIH4 LCN2 LEP LGALS3 LPA SH2D1A MBL2 MMP1 MMP3 MMP9 MYD88 NFKB1 NRDC TNFRSF11B SERPINA5 PECAM1
PLA2G1B PPARG PTGS2 RLN2 S100A4 CCL2 CCL3 SELP SULT1E1 THBD TLR2 TNFSF4 TYR VEGFA VIP VWF YWHAZ CXCR4 TNFRSF11A IL18R1 EBI3 FST CXCL13 PPARGC1A ADAMTS7
MON2 SIRT1 FGF21 SERP1 UBAP1 IL17D CYCS MYDGF CXCL16 FSD1 FSD1L PLB1 IL27 ENHO MALAT1 MIR122 MIR140 MIR142 MIR17 MIR19B1 MIR451A MIR486-1 MIR208B MIR3162 MIR3149
LINC02605
